SC-9086 (NR2C2)
Homo sapiens, Harmonizome dataset NURSA Protein Complexes

Set type: protein complex
Association: protein-protein complex associations by identification of protein in complex recovered using IP-MS
Measurement: protein complex by immuno-precipitation followed by mass spectrometry

Genes (52):
- ACTB (actin beta)
- ARID4B (AT-rich interaction domain 4B)
- BIRC2 (baculoviral IAP repeat containing 2)
- C4A (complement C4A (Chido/Rodgers blood group))
- C4B (complement C4B (Chido/Rodgers blood group))
- CCDC6 (coiled-coil domain containing 6)
- CEP20 (centrosomal protein 20)
- CLASP1 (cytoplasmic linker associated protein 1)
- DCD (dermcidin)
- DDX5 (DEAD-box helicase 5)
- DIABLO (diablo IAP-binding mitochondrial protein)
- EEF1A1 (eukaryotic translation elongation factor 1 alpha 1)
- EPRS1 (glutamyl-prolyl-tRNA synthetase 1)
- GRIPAP1 (GRIP1 associated protein 1)
- HNRNPM (heterogeneous nuclear ribonucleoprotein M)
- HRNR (hornerin)
- HSP90AA1 (heat shock protein 90 alpha family class A member 1)
- HSP90AB1 (heat shock protein 90 alpha family class B member 1)
- HSPA1A (heat shock protein family A (Hsp70) member 1A)
- HSPA1B (heat shock protein family A (Hsp70) member 1B)
- HSPA5 (heat shock protein family A (Hsp70) member 5)
- HSPA6 (heat shock protein family A (Hsp70) member 6)
- HSPA8 (heat shock protein family A (Hsp70) member 8)
- HSPB1 (heat shock protein family B (small) member 1)
- HSPD1 (heat shock protein family D (Hsp60) member 1)
- INF2 (inverted formin 2)
- KARS1 (lysyl-tRNA synthetase 1)
- KLHL7 (kelch like family member 7)
- LMNA (lamin A/C)
- MAD1L1 (mitotic arrest deficient 1 like 1)
- MAPT (microtubule associated protein tau)
- MARS1 (methionyl-tRNA synthetase 1)
- MATR3 (matrin 3)
- NR2C1 (nuclear receptor subfamily 2 group C member 1)
- NR2C2 (nuclear receptor subfamily 2 group C member 2)
- PCBP1 (poly(rC) binding protein 1)
- PDZD2 (PDZ domain containing 2)
- PLOD3 (procollagen-lysine,2-oxoglutarate 5-dioxygenase 3)
- PPP4R1 (protein phosphatase 4 regulatory subunit 1)
- RAB10 (RAB10, member RAS oncogene family)
- RPS14 (ribosomal protein S14)
- SHROOM3 (shroom family member 3)
- SMN1 (survival of motor neuron 1, telomeric)
- TARDBP (TAR DNA binding protein)
- TRAF2 (TNF receptor associated factor 2)
- TRIM21 (tripartite motif containing 21)
- TRMT1 (tRNA methyltransferase 1)
- TUBA1C (tubulin alpha 1c)
- TUBA3E (tubulin alpha 3e)
- TUBB (tubulin beta class I)
- TUBB4B (tubulin beta 4B class IVb)
- UBQLN1 (ubiquilin 1)
